# negative regulation of endocytosis

Organism: Gallus gallus
Source: Gene Ontology annotations
Aspect: biological process
Evidence codes: IBA biological aspect of ancestor; IEA electronic annotation; ISS sequence or structural similarity

Any process that stops, prevents, or reduces the frequency, rate or extent of endocytosis.

Genes annotated directly (3):
- LGALS3 (galectin 3): involved in, IBA; IEA
- PACSIN2 (protein kinase C and casein kinase substrate in neurons 2): involved in, ISS
- RUBCN (rubicon autophagy regulator): involved in, IBA; IEA

Genes annotated directly: involved in, IEA (5):
EPHA3 NOC4L LRSAM1 SYT11 SNX33

Further genes annotated to more specific terms (18):
- NEU3 (neuraminidase 3)
- NR1H3 (nuclear receptor subfamily 1 group H member 3)
- ADIPOQ (adiponectin, C1Q and collagen domain containing)
- RACK1 (receptor for activated C kinase 1)
- UNC119 (unc-119 lipid binding chaperone)
- SDCBP (syndecan binding protein)
- LRPAP1 (LDL receptor related protein associated protein 1)
- PROM2 (prominin 2)
- PICALM (phosphatidylinositol binding clathrin assembly protein)
- ANKRD13D (ankyrin repeat domain 13D)
- CAV1 (caveolin 1)
- PCSK9 (proprotein convertase subtilisin/kexin type 9)
- PLSCR1 (phospholipid scramblase 1)
- ANKRD13A (ankyrin repeat domain 13A)
- OSGIN1 (oxidative stress induced growth inhibitor 1)
- B2M (beta-2-microglobulin)
- WDR54 (WD repeat domain 54)
- ANKRD13B (ankyrin repeat domain 13B)

Identifier: GO:0045806
Synonyms: down regulation of endocytosis; down-regulation of endocytosis; downregulation of endocytosis
Parent terms: is a regulation of endocytosis; is a negative regulation of transport; is a negative regulation of cellular component organization
Regulates: negatively regulates endocytosis
Child terms with annotated genes: negative regulation of receptor-mediated endocytosis (13); negative regulation of pinocytosis (3); negative regulation of phagocytosis (4); negative regulation of caveolin-mediated endocytosis (2)
